GO term: glutamate-5-semialdehyde dehydrogenase (NADP+) activity
Species: Xenopus laevis
Database: Gene Ontology annotations
Description: Catalysis of the reaction: L-glutamate 5-semialdehyde + NADP+ + phosphate = L-glutamyl 5-phosphate + H+ + NADPH.
Identifier: GO:0004350
Synonyms: glutamate-phosphate reductase activity; glutamylphosphate reductase activity
Parent terms: is a oxidoreductase activity, acting on the aldehyde or oxo group of donors, NAD or NADP as acceptor
Aspect: molecular function
Evidence codes: IEA electronic annotation

Genes annotated directly (1):
- aldh18a1.L (aldehyde dehydrogenase 18 family member A1 L homeolog): enables, IEA
